Organism: Homo sapiens
Source: Harmonizome dataset DisGeNET Gene-Disease Associations
Set type: disease
Association: gene-disease associations curated from genetic association studies
Measurement: genetic association by data aggregation from genome-wide association and other genetic association studies

Genes (622):
NHS, TP53, TMPRSS6, NTRK1, AFP, SDS, SFPQ, SIM2, SLC35D4, ARX, IFNAR2, CPEB1, STS, PLEK, PIP4K2A, CCR5, FMR1, MMRN1, ARSD, RCN1, NCAM2, RIPPLY3, CR2, NFATC2, SLC12A9,
CST3, FLT1, PAX5, MCF2L, PCYT1A, ACTB, EFS, BHMT, TSC2, TWIST1, CDA, ERVH48-1, OPN1SW, COL4A3, CHAF1B, NFIX, GPX1, LOC102724023, USP7, SYT1, STAT1, ERCC2, DSCAM, MTOR, IGFBP7,
MIA3, POTEF, VAMP8, KMT2A, NOS3, OLFM1, SETD4, TGM2, ITGAL, GMNN, MTHFD1, FCGR3A, TARDBP, HP, BTG1, BRD2, THBS1, LSM2, ELK1, PSD, CKAP4, SORL1, PABPC4, NTN1, ABCB1,
CD6, ICOSLG, EIF2AK3, POLD1, TET1, CCL4L2, PAK3, NUP62, NOP53, SUCLA2, EEF1A2, DYRK1A, GYPB, DAPK2, IKZF1, MED25, IL1A, DBN1, ANGPTL2, EGR2, AQP4, AIRE, MTNR1B, ZBTB21, HSPD1,
RELA, FGFBP2, ASPA, RPS19, MAD2L2, LRRC47, SCRN1, COL6A1, IDE, DLX4, CPS1, RBM11, GMPPA, APOA2, FLT3, EDNRB, MPL, AICDA, HNMT, APOBEC3B, FABP7, FSCN1, ANK1, MYL7, AKT1,
TNFRSF1A, HSPA13, APH1A, NR4A2, PARP1, MTHFR, COL18A1, SOAT1, CHD5, NUFIP2, SLC5A3, CEBPE, IL1B, NT5C3A, OLIG2, PTCH1, TTN, PCNT, RECQL4, BCL10, UBE3A, FABP5, PTPN11, SSTR4, EPAS1,
APEX2, CD19, DNASE1, CSE1L, APPL1, TNFRSF10C, IL2, INHA, CD63, SET, HMOX1, TP63, OXA1L, PDE9A, CD34, RUNX1, TPTE, TSHR, SERPINA3, GJB2, E2F1, TDP2, U2AF1, CCND1, PACC1,
TNNT2, RBFOX1, MCRS1, RELN, MME, NRIP1, FGFR3, RCAN1, TAF8, STAT3, HLCS, PLA2G2D, CPOX, ERBB2, PAX8, TYMS, BRS3, NFE2L2, GYPE, CHL1, SAMSN1, PGPEP1, TMPRSS15, IFNAR1, CD38,
DNMT1, PARP4, PRDX3, HMGB1, CCL4L1, UBXN11, APP, VPREB1, IL2RA, BCL2L1, CDKN2A, ADAR, PRRX2, XPNPEP1, MT2A, PIK3CD, ERG, COL7A1, FYN, HEPACAM, KIF21A, IL6, ADRA2B, PAPPA, COL6A2,
PSEN2, IFIT3, ADIPOQ, CENPB, PRDX1, COMT, LBP, SNRNP70, GAP43, DCAF7, PRMT2, CD46, ACTR2, DNMT3L, PFKL, ITGA2B, EIF2B1, CCL4, KCNE1, PDXK, ERCC3, GATA4, NEFH, GPR162, MAPT,
KIT, SHBG, GPR42, MRC1, TG, UBA3, ADRB2, HSP90B1, PICALM, TGFB1, PRRX1, RPE65, CRMP1, ABL1, AGA, BCL6, P2RY8, NPDC1, ETS2, KISS1, ELANE, GRIK1, B3GAT1, BACE2, PIGP,
EGR3, S100B, CTNNB1, ARSA, BCL2, IMMT, CDK1, FN1, ISG20, TLR4, SOD1, IGH, DBH, CYP17A1, TFF1, COL25A1, PSG8, CRELD1, BDKRB1, MDM4, POU5F1, CRP, ARNT, SLC9A6, PRL,
PPARGC1A, STMN2, MX1, STRBP, BACH1, CNOT7, WNK1, USP9X, C9, IDO1, MAPK10, DNMT3A, ESR2, MMP9, SERPINA1, NCAM1, CTNND1, TRPM2, PGF, CCL2, KCNJ6, CGB5, GORASP1, ENG, CYP19A1,
PRDX2, MTRR, SLC12A5, LOC102724560, TUBB3, CAT, POC1A, KHDRBS1, ISL1, DHFR2, FLNA, LYPD4, REST, RFC1, GATD3, EZH2, MECP2, SNAP25, JAK3, VIP, RHD, FCGR3B, ALB, USP25, SEPTIN11,
BDNF, A2M, GPI, STX17, STIP1, COX8A, MORC3, GATA1, UVRAG, CASP1, PDE4B, ARPP19, EEF1A1, MAGI2, NFATC1, ARHGEF5, BGN, NOD2, SGSM3, PARD3, DHFR, HLA-DQA1, SH3BGR, HAS2, CASP3,
PSG5, SYNJ1, VEGFA, TMEM131, DMD, LEP, GPX3, CDKN1A, IL15, NANOS3, TLR2, RENBP, CFH, PTH, TBX1, BACE1, CXCR6, IRF1, JAK2, AMPH, ENO2, NDUFV3, PSEN1, XRCC1, IL22,
LTA4H, LHCGR, TRIB1, AP5B1, EIF2B2, IL4, CLU, BLVRA, CCR2, SLC6A4, DRD4, RNF103-CHMP3, CFAP410, MYO9B, NAIP, LBR, CBR1, FAM3B, CPE, RNF213, TNF, UBB, HMGN1, INPP5D, PRM3,
ACTR3B, PEMT, NPM1, NKX2-5, MTR, ARHGAP24, LRP2, RET, WT1, MPO, PDE4C, DCTN4, APOA1, ITSN1, CNR1, SYP, ESR1, SOD2, EIF2S2, PLSCR4, MBP, GAPDH, MARK1, GNLY, CHAT,
SHMT1, IFNG, PTPRF, PON1, PLG, CDKN1B, NACA, GET1, DICER1, BST2, PTGS2, SNX27, NAE1, DOP1B, GJA1, CHMP3, ABCG1, DNM1L, TRRAP, MT-ND3, ABCG2, CXCL8, PDYN, DCK, NT5E,
TFCP2, TTC3, TFAM, FXR2, EDNRA, RAB4A, SYNM, BCR, GTF2H1, ADRA1A, TRH, CP, NFIA, ETV6, GYPA, SERPINC1, OCA2, FANCB, DPYSL2, GLIS2, GART, ATN1, DENR, PGD, HAP1,
BMI1, APOC2, COX5A, A1BG, KCNA3, ACO1, HEY2, MCIDAS, AHSA1, TYRP1, SQSTM1, IL7, GDF15, PKNOX1, HLA-B, CPT1B, SIM1, HSPA14, SPAG5, NEFL, ACVR1, PAH, BAX, CRLF2, TIMP3,
MCM3AP, HNRNPA2B1, BCHE, HPGDS, EGFR, POLB, CSF2, NOS2, SH3BGRL, LPAR2, MYL12A, NFIC, UTRN, CGB8, IL10, EIF2B4, AZGP1, USP16, PRSS21, CD59, MYL12B, APOE, CYP2B6, PRRT2, ICAM1,
DNMT3B, DSG1, IFNA1, ENOSF1, RAB5A, IL10RB, HSPA4, PCP4, CD14, RIPK4, BCAR1, BEST1, HLA-A, CALB2, TXN, LAMC2, MOS, NFIB, CBS, GPT, PRNP, CSTB, MDM2, IL1RN, C21orf91,
IL16, RBP4, ZNF587B, TPO, FABP3, TMEM72, ACKR3, TCN2, ITGAM, SLC25A1, SHMT2, CDKL5, PTPN4, CHDH, CGA, GFAP, TP73, SLC13A5, REM1, CIB1, NGF, GAD1, SLC19A1, DERL1, ESCO1,
TREM2, VIPR1, SRSF6, STATH, GABPA, ITGB2, AKR7A2, MYD88, IFNA13, NDUFA2, DBP, GSN, S100A1, NFKB1, IL17A, NES, PDGFB, MT-ATP6, TIAM1, CD247, CGB3, PLTP

Gene list: Complete Trisomy 21 Syndrome
Link: https://www.disgenet.org/browser/0/1/0/C4521042
